ZNF181 (zinc finger protein 181)
Homo sapiens, ChEA3 tissue library, endocrine glands

Content: genes co-expressed with the factor in samples of this tissue

Co-expressed genes (300):
RPS6P7, TTC32, CRBN, ZNF610, CCT6B, AL590762.11, PMS2P1, MFSD8, SPRR3, MTERF2, CLCA1, ZNF624, RP11-797J4.1, NPHP3-ACAD11, AC099535.4, DNAJB4, AC092570.3, ANKRD34C, SAXO1, CH17-270A2.2, BPIFA4P, MAB21L1, RP11-573M3.3, PACSIN1, PMS2P7,
TMPRSS5, HNRNPCL3, DIPK1C, ARL14EP, ZBED8, AC003002.4, PITX2, SETP3, CAPNS2, PPDPFL, ROPN1, ZNRF2P3, SOX21, RP11-720N19.1, GNAT2, MYADML2, AC067940.1, SUPT20HL1, RP11-311D14.1, PON3, CTD-2006C1.13, RFESD, KLF1, C6orf52, BCRP8,
GTF2F2P2, DZIP3, H3-7, AC011295.1, FAM74A3, OR10AE3P, CYCSP26, CH17-124M20.1, LRRC53, DEFA4, LONRF2P2, RP11-554D15.2, RP11-80I15.1, TMPRSS11E, TLK1P1, ZNF324B, AC026954.6, HNRNPCL4, TGM7, FXYD3, FCF1P1, CTB-33G10.1, CRCT1, RP11-336N8.3, RP11-667F9.1,
SGCG, TRAV10, H2AC10P, RP11-54F2.1, SUMO2P17, RP11-259G18.1, RP4-614C10.1, PPP1R3E, APOA5, ZNF248, AC005077.8, AL022578.1, EAPP, EPM2AIP1, WDR5B, TLE4, TRBV10-3, CERS3, PXT1, ITPRID1, RP11-475E11.9, OR2K2, RP11-382B18.3, C19orf81, RP11-343C2.10,
SOX3, H2BC20P, VN1R83P, APOA4, CLC, TULP1, SEPTIN7P9, PDE4D, ADGRF3, SLC26A3, ENPP7P2, CCDC90B, ADCYAP1, HRCT1, FBXO39, RP11-578F21.1, PIBF1, HMGB3P22, AC003002.6, MESTP1, CRYBB3, LOC100421166, ANKRD34A, RP4-791K14.2, KRABD2,
CFAP96, TMEM86A, RP11-211G3.2, HOXA13, SMR3B, ABRA, LNP1, AZI2, ZNF655, UBTFL8, SMPX, FOXA1, CTD-2554C21.1, NPM1P24, BTBD10P2, GSC, SH3BGR, TREHP1, TBC1D23, AK6, SOX2, HSD11B1, SNHG33, FOXO1, HDC,
CYB5D2, CLDND2, GLT8D1, FXYD1, PCARE, SEPHS2, AGTR2, RP11-90E9.1, NIF3L1, PGAM1P6, RPL12P2, RNF39, MYPN, MTCO1P48, EEF1A1P2, AC008694.3, C11orf71, KLHL38, ZNF812P, U91328.2, PCDHB6, GPR18, XPC, HNRNPA1P69, PTPRVP,
NKX2-3, CDH15, RP3-472M2.2, CDKN1B, TNMD, C2CD4B, CTPS2, LPAR6, CHRNA2, H3C6, RBM14-RBM4, RP11-454H13.1, RP11-195F19.5, HSD3BP5, PLPPR5, TRIM80P, RP11-763B22.7, ANKRD36BP1, TMEM69, ELF5, CDH12P2, PMS2CL, STARD13, BEST3, CDADC1,
ASB2, SOX10, METTL1, PKDREJ, BNIP3P39, AC004076.9, CIMAP1A, LRRC14B, CEP290, SLC5A12, CHRNG, ZFP62, DNAJC19P9, TMCC1, KBTBD6, HELQ, TTC33, NUDT13, ADRB2, DBT, SLC10A1, ZGPAT, TMOD4, CCDC25, SRBD1,
IP6K2, OR13E1P, ALDOB, TMEM198B, NANOGNBP2, AC008268.2, HNRNPA1P27, CACNG1, AKR7A3, TUBE1, UCP3, CTB-52I2.4, AASDH, TRAV26-2, PAX7, TRAV4, H2BC16P, ANKRD2, ZSCAN23, PNISR, TTC14, AC004076.7, CTD-3222D19.2, C12orf42, VSNL1,
ELMOD2, KRT6B, PPP4R3B, LIMS3, BRME1, APOBEC2, HERPUD1, IFIH1, CDC42P1, SDR16C5, RAG2, AICDA, PMS2P2, CD300LG, ARHGAP20, CTD-2224J9.8, DERL2, POLI, PLPPR1, RP11-455G16.1, FRS2, SMTNL2, RP11-540D14.8, PATL2, N4BP2,
ALPK1, MLIP, RTL1, PPP1R3D, TRMT10A, ASPN, MPPED2, RPL29P7, LIN28AP1, NEMF, PPM1B, MATN1, LRRC37A3, TM4SF20, TRAF6, CDC40, SS18, CAV3, TBCK, KLHDC2, RP1-102E24.9, KLF9, HES1, SESN1, MRPL50
